ZNF606 (zinc finger protein 606)
Homo sapiens, ChEA3 tissue library, heart

Content: genes co-expressed with the factor in samples of this tissue

Co-expressed genes (300):
CCNT2, ZNF776, ICE2, BMPR1A, ATF7IP, ZNF594, ANGEL2, ZSCAN12, ZBTB34, MPHOSPH9, LRP6, ZFP62, PDS5B, SF3B1, ZNF644, ARID2, WDR35, ZNF445, TUT4, TNKS, ZNF33A, INTS2, DZIP3, TP53BP1, MLH3,
ICE1, VPS54, ZNF426, PPP4R3A, SUDS3, ZNF480, CHD6, U2SURP, RANBP2, SETD2, ZNF518B, BDP1, ZNF138, ZNF451, FAM135A, ZNF254, CENPC, SPIN1, ZFYVE16, JMJD1C, ERCC6L2, IREB2, ZNF207, PIK3R4, NIPBL,
HACE1, ABI2, TOP2B, MAGI3, REST, RBAK, KMT5B, RBM26, ZNF84, TIA1, ZNF587, NSD3, TARBP1, SLC60A2, ZNF737, PANK3, CPSF6, PWWP2A, TPR, MAP2K4, THAP12, UBN2, AASDH, TTC17, ZNF507,
ELF2, TPP2, KLHL15, ATAD2B, PTBP2, ZNF551, MAPK8, CEP162, SMAD5, SENP5, KIAA1143, ZKSCAN3, DDX6, CHD8, ZNF678, CDKAL1, RLF, EPC2, RAPGEF6, SMAD2, DMTF1, SPATA7, MBTD1, SPG11, SMARCAD1,
ADGRL2, IFT88, ATF2, NCBP1, ESCO1, NR2C2, HECTD1, SLX4IP, TRMT11, PIK3C3, ZNF12, QSER1, DICER1, ZNF318, ZDBF2, NUP153, DENND4C, NUP58, ARFGEF1, ZNF431, AMER1, ZNF660, RP11-437B10.1, CEP57, SETX,
CKAP5, PBX1, MED17, KCTD3, VEZT, ZFYVE9, SIKE1, ZNF329, LMBR1, OTUD3, EMSY, SSBP2, ZMYM4, KANSL1, MIB1, ZNF623, GEN1, RBM12, N4BP2, LIN54, MRPL42, TOPBP1, NBAS, CEP95, MTMR4,
WDR48, DDHD1, MTPAP, XRCC2, STAG1, FUBP1, ATL2, BTBD7, CCDC14, LIFR, PRR14L, GPALPP1, ULK2, UBXN7, DENND11, CEP290, CDK13, SCAF8, CAPN7, NHLRC3, TMED8, MSL2, TTI1, MAP3K4, MKLN1,
THOC1, WDR19, AGO3, CSRNP3, ZNF141, RBM27, POGK, NUP155, ZNF510, CASD1, ETNK1, TCF12, CEP350, DCLRE1A, ZBTB10, ZNF708, MAP3K2, ZDHHC15, WAPL, ANKRD17, BTAF1, APAF1, FAN1, S100PBP, MAN1A2,
CEP43, NUDT21, ZMYM1, SPICE1, ZFX, TASOR, MARCHF6, DDX17, GUF1, CRNKL1, ZNF268, GPATCH2, RFX3, PCM1, ZBTB33, PAN3, UBR5, THUMPD1, ZNF33B, TBC1D32, LATS1, RTTN, WDR27, ATM, ARMC8,
ZDHHC17, ZSCAN30, CNTRL, TTC28, ZNF43, MDM4, MIS18BP1, CHD2, BAZ1B, KLF12, NUFIP2, ZNF627, MATR3, GPBP1, SELENOI, MEIOC, POLR2B, CCDC88A, ZFR, SEC24B, SP4, BIRC6, CEP192, KLHL23, ZNF614,
PRP4K, PALS1, EIF4B, ARHGAP12, RUFY3, FOCAD, LRPPRC, FOXJ3, AHCTF1, ZNF35, MTNAP1, NCBP3, ZNF107, TCEANC2, ZNF780A, TBC1D31, TNRC6B, WDFY3, SCAF11, SP1, PGBD2, ZKSCAN8, TRIM33, WDR20, FANCL,
ZCCHC4, GALC, TBC1D5, BLTP1, ZFP82, KBTBD2, TRPC1, ADAM22, DYRK1A, ZFP14, MLLT10, CFAP221, ZGRF1, ARL5B, MBD5, CMTR2, ZNF521, ZSCAN29, ZSCAN25, PURB, PYGO1, POFUT3, XPO1, ZNF85, RAD54L2
